JAK1
Homo sapiens, miEAA, miRTarBase mature

microRNAs (17):
- hsa-miR-106b-5p
- hsa-miR-107
- hsa-miR-128-3p
- hsa-miR-15b-5p
- hsa-miR-17-5p
- hsa-miR-20a-5p
- hsa-miR-20b-5p
- hsa-miR-23b-3p
- hsa-miR-30a-5p
- hsa-miR-30b-5p
- hsa-miR-30c-5p
- hsa-miR-30d-5p
- hsa-miR-30e-5p
- hsa-miR-373-3p
- hsa-miR-519d-3p
- hsa-miR-9-5p
- hsa-miR-93-5p
